Transcription factor: TIGD7 (tigger transposable element derived 7)
Species: Homo sapiens
Database: ChEA3 tissue library, retina
Content: genes co-expressed with the factor in samples of this tissue

Co-expressed genes (300):
METTL9, CTBS, COMMD2, ZFAND5, JKAMP, OCIAD1, TGDS, GSPT2, PLEKHH1, CHRNA3, TAF7, ZNF18, THAP12, LMBRD1, ERP44, MAGEH1, ZNF222, TSPAN5, AC115617.2, CNIH1, VPS33B, SRSF8, SIAH1, PEX12, GGA2,
TMEM167A, ELP1, SULT1A3, TMEM59, TMCO1, PDCD7, TMEM128, ANAPC13, DERL2, ZNF404, RPL23AP49, ANKMY2, MIS12, SLC35A1, GPR180, TBPL1, ARNT2, EBAG9, RP11-20I20.1, TDRP, DCTN6, FEZ2, RP11-468E2.1, NANOS1, MICU2,
SLC39A6, AMZ2P1, CLGN, RP1-152L7.5, ISCA2, NCAM2, USP51, ZNF57, KRT10-AS1, ASB7, ACADM, NOAZFP, ABHD13, DYNC2LI1, NFE2L3P1, SLC6A15, AXIN2, PNPLA3, ARMCX5, TMEM87A, GDF11, AP1S2, ZNF625-ZNF20, RNF103, UBXN4,
RWDD3, RRAGB, GCLC, C11orf58, NEO1, RMDN3, BIVM, COQ5, NEDD4L, TSPAN13, HOMER2, ZNF607, CALML4, PJA2, MAP2K4, RNFT1, TM9SF2, EPX, PGBD3, FAM13A, EIF3E, BDH2, SDC2, SMIM30, GCA,
RNF139, ETFRF1, ALAD, ATP2C1, TSPAN6, AC006486.9, GALNT1, SNAP23, ZFP1, BEST1, ZNF461, ADH5, BMP7, GRAMD2B, CAPN3, GTF2F2, TIGD2, COPB1, RP11-724O16.1, ZNF32, UNC50, ACTR10, ABCC6P1, C22orf31, RP11-848P1.7,
AC084219.2, IVD, TMEM164, TMEM260, SLC16A1, SLC13A3, ASB12, RCHY1, PLPP5, SARAF, SPCS2, SERPINE3, DPY19L4, TBC1D14, ARMCX3, REEP5, SMIM19, CLYBL, FLRT3, COG3, SLC27A6, H1-9P, ANXA9, SPG21, PRXL2A,
VGLL4, ENPP2, PARP16, RTL5, AC006449.1, AC006449.2, ERLIN2, SERPINF1, TVP23C-CDRT4, SLC2A12, BMI1, CETN3, TEX2, PLGRKT, SYF2, RAB30, DCT, ATRAID, EIF3F, INTS14, ALG5, MBTPS2, DESI2, ELP2, IMPACT,
TMEM254, ZNF263, RP11-134F2.8, GPCPD1, TMEM98, ARMCX2, ZNF175, VTA1, GORAB, STIM2, VIPAS39, TMEM126B, RAMAC, ZNRF3, ELAC1, IGDCC4, TMEM86A, ZFAND6, PBX3, TYRP1, SLC6A13, CREBL2, TMEM235, DUSP4, C1orf226,
TRPM3, ORC3, ZNF77, TMEM14A, COX8C, OPCML, RAB1A, RRN3, RBIS, RSPH14, TIMM21, PLD5, AC024937.4, LCNL1, MTSS1, BRF2, CHCHD7, SNX11, LYRM1, SLC40A1, TEFM, PWWP3B, CGRRF1, GSTA8P, RRM2P3,
RP11-311P8.2, AC011043.1, DHX32, ERMN, DUSP16, RDH11, ADPGK, TRIQK, STMP1, ZC3H7A, RCN2, AC016582.2, RP11-326A19.5, COMMD6, SLC7A6OS, RP11-677M14.5, SLC25A29, OR7E29P, STRIP2, ZNF627, NUDT21, GCSHP5, ZNF211, ACAD8, RWDD4,
IFTAP, RBBP9, ZNF565, ZSCAN32, CD79A, C1GALT1, CLTRN, KREMEN1, RAD1P2, SLC16A14, APLN, PEX2, CCDC159, LMAN2L, RSL24D1, COMMD10, NPIPA7, PIGU, SLC25A17, ODAD4, EFHC2, TTC23, ZNF614, NOG, SMG8,
CIAO2A, RNF13, COX4I2, ELMOD2, SELENOF, TINF2, SLC39A12, HORMAD2, ZCCHC3, AKIRIN1, C1D, SH3BGRL, KRCC1, GNA14, ZNF763, CH507-9B2.9, PEX5, ARMCX1, IL11RA, DYNLRB2, TRAPPC2B, FOLR1, DUSP15, BCL2L10, KLHDC8B
